Gene list: Phosphatidylinositol Kinase
Species: Homo sapiens
Database: Harmonizome dataset InterPro Predicted Protein Domain Annotations
Link: https://www.ebi.ac.uk/interpro/entry/IPR015433
Set type: protein domain
Association: protein-protein domain associations by sequence similarity to domain signatures
Measurement: association by computational motif search

Genes (9):
PI4KB PIK3C2A PIK3C2B PIK3C2G PIK3C3 PIK3CA PIK3CB PIK3CD PIK3CG
